Organism: Homo sapiens
Source: miEAA, NPInter mature

microRNAs (113):
- hsa-miR-103a-2-5p
- hsa-miR-645
- hsa-miR-21-3p
- hsa-miR-885-3p
- hsa-miR-1279
- hsa-miR-141-3p
- hsa-miR-181c-3p
- hsa-miR-548a-3p
- hsa-miR-3138
- hsa-miR-559
- hsa-miR-1245a
- hsa-miR-708-3p
- hsa-miR-30e-3p
- hsa-miR-4310
- hsa-miR-4770
- hsa-miR-1236-3p
- hsa-miR-500a-3p
- hsa-miR-126-3p
- hsa-miR-616-3p
- hsa-miR-340-3p
- hsa-miR-338-3p
- hsa-miR-590-3p
- hsa-miR-548x-3p
- hsa-miR-3064-5p
- hsa-miR-524-3p
- hsa-miR-497-3p
- hsa-miR-6088
- hsa-miR-549a-3p
- hsa-miR-181d-5p
- hsa-miR-143-3p
- hsa-miR-27b-3p
- hsa-miR-466
- hsa-miR-2115-3p
- hsa-miR-224-3p
- hsa-miR-548w
- hsa-miR-107
- hsa-miR-581
- hsa-miR-494-3p
- hsa-miR-570-3p
- hsa-miR-302c-3p
- hsa-miR-3130-3p
- hsa-miR-3145-3p
- hsa-miR-105-3p
- hsa-miR-374a-3p
- hsa-miR-548o-3p
- hsa-miR-374b-3p
- hsa-miR-548b-3p
- hsa-miR-186-3p
- hsa-miR-3194-5p
- hsa-miR-548f-3p
- hsa-miR-373-3p
- hsa-miR-223-3p
- hsa-miR-6504-5p
- hsa-miR-323a-3p
- hsa-miR-502-3p
- hsa-miR-664a-3p
- hsa-miR-330-3p
- hsa-miR-548p
- hsa-miR-944
- hsa-miR-219a-2-3p
- hsa-miR-548d-3p
- hsa-miR-382-3p
- hsa-miR-6835-3p
- hsa-miR-196a-3p
- hsa-miR-181b-5p
- hsa-miR-362-3p
- hsa-miR-548j-5p
- hsa-miR-3120-3p
- hsa-miR-545-3p
- hsa-miR-30b-3p
- hsa-miR-543
- hsa-miR-4264
- hsa-miR-137-3p
- hsa-miR-548e-3p
- hsa-miR-1179
- hsa-miR-501-3p
- hsa-miR-935
- hsa-miR-9-3p
- hsa-miR-500b-5p
- hsa-miR-448
- hsa-miR-1226-3p
- hsa-miR-32-3p
- hsa-miR-30d-3p
- hsa-miR-3143
- hsa-miR-640
- hsa-miR-548i
- hsa-miR-30a-3p
- hsa-miR-548c-3p
- hsa-miR-1202
- hsa-miR-1912-3p
- hsa-miR-30c-1-3p
- hsa-miR-383-5p
- hsa-miR-1302
- hsa-miR-100-3p
- hsa-miR-217-5p
- hsa-miR-544a
- hsa-miR-548h-5p
- hsa-miR-520d-3p
- hsa-miR-1323
- hsa-miR-636
- hsa-miR-203a-3p
- hsa-miR-548a-5p
- hsa-miR-4262
- hsa-miR-139-3p
- hsa-miR-510-5p
- hsa-miR-539-5p
- hsa-miR-219a-1-3p
- hsa-miR-4267
- hsa-miR-181a-3p
- hsa-miR-149-3p
- hsa-miR-634
- hsa-miR-656-3p
- hsa-miR-302a-3p

microRNA set: TMEM135
